# Laron syndrome

Organism: Homo sapiens
Source: Enrichr library Rare Diseases GeneRIF ARCHS4 Predictions
Set type: genes associated with a disease
Resource: https://www.ncbi.nlm.nih.gov/gene/about-generif

Genes (200):
ABCA7, ABHD17A, ABTB1, ACIN1, ACSL1, ADAM8, ADCY7, ADGRE5, AKNA, ALOX5, ANAPC2, ANXA11, AOC3, AP5B1, APBB1IP, APOBR, AQP7, ARAP1, ARHGAP27, ARHGAP30, ARHGAP4, ARHGAP45, ARHGEF1, ARHGEF18, ARHGEF2,
ARRB2, ATG16L2, ATP2A3, BCL6, CCDC69, CCDC88B, CDC42SE1, CFP, CIC, CIDEC, CLASRP, CORO1A, CRTC2, CSF2RB, CSK, CSNK1G2, CTDSP1, CTDSP2, CYTH1, DCAF15, DDX17, DENND4B, DNM2, DOCK8, DPEP2,
DYSF, EFHD2, EHBP1L1, ELF4, EML3, ENGASE, EVI2B, FAM193B, FAM53B, FAM78A, FBRS, FGD3, FGR, FMNL1, FOXO4, FPR1, FURIN, GAK, GMIP, GNAI2, GPD1, GPSM3, GRK2, GRK6, HCK,
HCLS1, HDAC7, HLA-A, HLA-B, HLA-C, HLA-E, ICAM3, IL17RA, IQSEC1, ISY1-RAB43, KDM2A, KIAA0040, KLF13, KMT2B, LENG8, LFNG, LILRB3, LIPE, LRCH4, LRP10, LRRC25, MAN2C1, MAP3K11, MAP3K3, MAPKAPK2,
MCL1, MED25, MGAT1, MKNK2, MLLT6, MOB3A, MYO1F, MYO9B, NADK, NBEAL2, NFAM1, NLRC5, NLRP1, NOP53, NUCB1, OGFR, PACS1, PARP10, PBX2, PBXIP1, PIK3CD, PLCB2, PLIN1, PLIN4, PNPLA2,
PPP1R12C, PPP1R18, PPP1R9B, PPP6R1, PRKCD, PSD4, R3HDM4, RAB43, RAPGEF1, RARA, RASA3, RASAL3, RASGRP2, RASSF5, REXO1, RGS14, RIN3, RNF166, RNF44, RXRA, SBNO2, SELPLG, SEMA3G, SEPTIN9, SF1,
SH3BP1, SIPA1, SIRPB1, SLC12A9, SMAP2, SPI1, SRRM2, STAT5B, STAT6, STK40, SUN2, TBC1D2B, TCIRG1, TEP1, TEPSIN, TFE3, TFEB, TGFB1, THEMIS2, TLE5, TLN1, TMC6, TMC8, TMEM127, TMEM259,
TNFRSF10C, TNFRSF14, TNFSF12, TNS1, TRAPPC10, TRAPPC14, TRARG1, TYK2, UNC13D, UPF1, USF2, USP19, VASP, VSIR, WAS, WDR81, WDTC1, WIPF1, XPO6, YPEL3, ZDHHC18, ZNF316, ZNF592, ZNF865, ZSWIM8
